Organism: Mus musculus
Source: TFLink, small-scale evidence

Targets (6):
- Cebpa (CCAAT/enhancer binding protein alpha): inferred by curator [TRRUST]; PMID 7501458, 29087512
- Cebpb (CCAAT/enhancer binding protein beta): inferred by curator [TRRUST]; PMID 7501458, 29087512
- Csf3 (colony stimulating factor 3 (granulocyte)): inferred by curator [TRED]; PMID 17202159
- Il10 (interleukin 10): inferred by curator [TRED]; PMID 17202159
- Il6 (interleukin 6): chromatin immunoprecipitation assay, inferred by curator [GTRD, TRED, TRRUST]; PMID 17202159, 27924024, 29087512, 12177065
- Retn (resistin): inferred by curator [TRED]; PMID 17202159

Transcription factor: Cebpg (CCAAT/enhancer binding protein gamma)
